Organism: Homo sapiens
Source: Harmonizome
Significance values for all gene-SNP pairs testing likelihood that SNP affects gene expression

NEDD1 (chr12_96910353_C_T_b38; SNP on Chromosome 12 (Genotype Tissue Expression, rs7973062))
NAPG (chr18_10553792_C_A_b38; SNP on Chromosome 18 (Genotype Tissue Expression, rs653624))
TADA2A (chr17_37456216_C_G_b38; SNP on Chromosome 17 (Genotype Tissue Expression, rs2522965))
TELO2 (chr16_1510193_G_A_b38; SNP on Chromosome 16 (Genotype Tissue Expression, rs1044603))
SMIM10L1 (chr12_11012518_C_T_b38; SNP on Chromosome 12 (Genotype Tissue Expression, rs4763611))
LRRC23 (chr12_6912451_A_G_b38; SNP on Chromosome 12 (Genotype Tissue Expression, rs2238116))
DDX11 (chr12_31098610_C_T_b38; SNP on Chromosome 12 (Genotype Tissue Expression, rs4931431))
MPHOSPH6 (chr16_82169898_T_G_b38; SNP on Chromosome 16 (Genotype Tissue Expression, rs2967361))
MED15 (chr22_20573843_C_T_b38; SNP on Chromosome 22 (Genotype Tissue Expression, rs11704626))
RAB31 (chr18_9710890_G_A_b38; SNP on Chromosome 18 (Genotype Tissue Expression, rs11872195))
FAHD1 (chr16_1832504_A_G_b38; SNP on Chromosome 16 (Genotype Tissue Expression, rs62038397))
TXNL4B (chr16_72074392_C_T_b38; SNP on Chromosome 16 (Genotype Tissue Expression, rs7202157))
DUS3L (chr19_5783623_T_C_b38; SNP on Chromosome 19 (Genotype Tissue Expression, rs2446210))
TMEM132D (chr12_129028554_G_GTCT_b38; SNP on Chromosome 12 (Genotype Tissue Expression, rs35507266))
SPG21 (chr15_64975398_C_T_b38; SNP on Chromosome 15 (Genotype Tissue Expression, rs4544196))
ULK4 (chr3_41810226_T_C_b38; SNP on Chromosome 3 (Genotype Tissue Expression, rs6796210))
FAM3B (chr21_41341444_C_T_b38; SNP on Chromosome 21 (Genotype Tissue Expression, rs73226127))
INAVA (chr1_200905600_A_G_b38; SNP on Chromosome 1 (Genotype Tissue Expression, rs55838263))
FTSJ3 (chr17_63820775_C_A_b38; SNP on Chromosome 17 (Genotype Tissue Expression, rs2665836))
HCN2 (chr19_617614_G_A_b38; SNP on Chromosome 19 (Genotype Tissue Expression, rs41551212))
TMC4 (chr19_54173307_C_G_b38; SNP on Chromosome 19 (Genotype Tissue Expression, rs626283))
CCDC134, DESI2 (chr22_41620695_C_G_b38; SNP on Chromosome 22 (Genotype Tissue Expression, rs2267437))
GOLGA8A (chr15_34567300_CACA_C_b38; SNP on Chromosome 15 (Genotype Tissue Expression, rs372471836))
C1QTNF9 (chr13_24316464_A_G_b38; SNP on Chromosome 13 (Genotype Tissue Expression, rs55977095))
SMPD2 (chr6_109397362_C_G_b38; SNP on Chromosome 6 (Genotype Tissue Expression, rs9480947))
AFG2B (chr15_45386416_C_A_b38; SNP on Chromosome 15 (Genotype Tissue Expression, rs4775937))
TNNI3 (chr9_115422436_C_T_b38; SNP on Chromosome 9 (Genotype Tissue Expression, rs10739440))
RALGAPA1 (chr14_35614117_T_C_b38; SNP on Chromosome 14 (Genotype Tissue Expression, rs9322957))
SCN3B (chr11_123633965_C_G_b38; SNP on Chromosome 11 (Genotype Tissue Expression, rs1148111))
FGD3 (chr9_93042408_C_A_b38; SNP on Chromosome 9 (Genotype Tissue Expression, rs146910630))

Collection: GTEx eQTL 2025
